Organism: Homo sapiens
Source: GenCC gene-disease validity submissions

Genes (3):
- WDR81 (WD repeat domain 81): supportive (autosomal recessive, Orphanet) PMID:28556411
- AMOT (angiomotin): supportive (autosomal recessive, Orphanet) PMID:40892511
- CCDC88C (coiled-coil and HOOK domain protein 88C): supportive (autosomal recessive, Orphanet) PMID:21031079 PMID:23042809

Disease: congenital non-communicating hydrocephalus
Identifier: MONDO:0017117
